TG(18:0/22:5(7Z,10Z,13Z,16Z,19Z)/22:2(13Z,16Z))
Homo sapiens, Harmonizome dataset HMDB Metabolites of Enzymes

Link: http://www.hmdb.ca/metabolites/HMDB45414
Set type: metabolite
Association: protein-metabolite associations by manual literature curation
Measurement: association by literature curation

Genes (34):
APOA1, APOA4, APOA5, APOB, APOC3, APOE, CD36, CEL, CES1, CETP, CPT1A, CPT1B, CPT2, DGAT1, DGAT2, LIPA, LIPC, LIPE, LIPF, LIPG, LPL, MGLL, MOGAT1, MOGAT2, MOGAT3,
MTTP, P4HB, PLB1, PNLIP, PNLIPRP1, PNLIPRP2, PNPLA3, PNPLA4, SLC27A1
